Protracted diarrhea
Homo sapiens, Human Phenotype Ontology gene annotations

Identifier: HP:0004385
Synonyms: Protracted diarrhoea
Parent terms: is a Diarrhea

Genes with this phenotype in their diseases (16):
- IRF4 (interferon regulatory factor 4): immunodeficiency 131 (OMIM:621097, 1/1)
- RFXANK (regulatory factor X associated ankyrin containing protein): Immunodeficiency by defective expression of MHC class II (ORPHA:572, frequent)
- SDHD (succinate dehydrogenase complex subunit D): Carcinoid syndrome (ORPHA:100093, frequent)
- LCK (LCK proto-oncogene, Src family tyrosine kinase): severe combined immunodeficiency due to LCK deficiency (OMIM:615758, 1/1)
- CIITA (class II major histocompatibility complex transactivator): Immunodeficiency by defective expression of MHC class II (ORPHA:572, frequent); MHC class II deficiency (OMIM:209920)
- RAG2 (recombination activating 2): Omenn syndrome (OMIM:603554, 1/1); T-B-NK+  severe combined immunodeficiency due to complete RAG1/2 deficiency (ORPHA:331206, frequent)
- DCLRE1C (DNA cross-link repair 1C): Omenn syndrome (OMIM:603554, 1/1)
- CD247 (CD247 molecule): T-B+NK+ severe combined immunodeficiency due to CD3delta/CD3epsilon/CD3zeta deficiency (ORPHA:169160, occasional); immunodeficiency 25 (OMIM:610163, 1/1)
- IKZF2 (IKAROS family zinc finger 2): immunodysregulation with variable immunodeficiency and autoimmunity (OMIM:621233, 1/1)
- CD3E (CD3 epsilon subunit of T-cell receptor complex): T-B+NK+ severe combined immunodeficiency due to CD3delta/CD3epsilon/CD3zeta deficiency (ORPHA:169160, occasional)
- CD3D (CD3 delta subunit of T-cell receptor complex): T-B+NK+ severe combined immunodeficiency due to CD3delta/CD3epsilon/CD3zeta deficiency (ORPHA:169160, occasional)
- RFX5 (regulatory factor X5): Immunodeficiency by defective expression of MHC class II (ORPHA:572, frequent); MHC class II deficiency 3 (OMIM:620816, 4/8)
- RFXAP (regulatory factor X associated protein): Immunodeficiency by defective expression of MHC class II (ORPHA:572, frequent); MHC class II deficiency 4 (OMIM:620817, 3/3)
- RAG1 (recombination activating 1): Omenn syndrome (OMIM:603554, 1/1); Alpha/Beta T-Cell Lymphopenia with Gamma/Delta T-Cell Expansion, Severe Cytomegalovirus Infection, and Autoimmunity (OMIM:609889, 1/1); T-B-NK+  severe combined immunodeficiency due to complete RAG1/2 deficiency (ORPHA:331206, frequent)
- MYO5B (myosin VB): microvillus inclusion disease (OMIM:251850, 11/11)
- ATRX (ATRX chromatin remodeler): Neuroendocrine tumor of stomach (ORPHA:100075, very rare)
